Organism: Rattus norvegicus
Source: PathWhiz, Enrichment Map gene sets
Note: members projected from human orthologs

Genes (26):
- Slc25a10 (solute carrier family 25 member 10)
- Idh3a (isocitrate dehydrogenase (NAD(+)) 3 catalytic subunit alpha)
- Suclg2 (succinate-CoA ligase GDP-forming subunit beta)
- Idh3g (isocitrate dehydrogenase (NAD(+)) 3 non-catalytic subunit gamma)
- Sdhd (succinate dehydrogenase complex subunit D)
- Idh1 (isocitrate dehydrogenase (NADP(+)) 1)
- Pdhb (pyruvate dehydrogenase E1 subunit beta)
- Cs (citrate synthase)
- Dlst (dihydrolipoamide S-succinyltransferase)
- Sdhb (succinate dehydrogenase complex iron sulfur subunit B)
- Egln2 (egl-9 family hypoxia-inducible factor 2)
- Sdha (succinate dehydrogenase complex flavoprotein subunit A)
- Aco2 (aconitase 2)
- Sdhc (succinate dehydrogenase complex subunit C)
- Dlat (dihydrolipoamide S-acetyltransferase)
- Dhtkd1 (dehydrogenase E1 and transketolase domain containing 1)
- Dld (dihydrolipoamide dehydrogenase)
- Egln1 (egl-9 family hypoxia-inducible factor 1)
- Egln3 (egl-9 family hypoxia-inducible factor 3)
- Aco1 (aconitase 1)
- Fh (fumarate hydratase)
- Idh3b (isocitrate dehydrogenase (NAD(+)) 3 non-catalytic subunit beta)
- Suclg1 (succinate-CoA ligase GDP/ADP-forming subunit alpha)
- Pc (pyruvate carboxylase)
- Mpc1 (mitochondrial pyruvate carrier 1)
- Idh2 (isocitrate dehydrogenase (NADP(+)) 2)

Pathway: The Oncogenic Action of Fumarate
Identifier: PW002363
